Organism: Macaca mulatta
Source: Gene Ontology annotations
Aspect: biological process
Evidence codes: IEA electronic annotation

Genes annotated directly: involved in, IEA (8):
AHR, CD274, IL4I1, LAG3, MAPK3, PDCD1, UFL1, USP5

GO term: negative regulation of T cell mediated immune response to tumor cell
Any process that stops, prevents, or reduces the frequency, rate, or extent of a T cell mediated immune response to tumor cell.
Identifier: GO:0002841
Synonyms: down regulation of T cell mediated immune response to tumor cell; down-regulation of T cell mediated immune response to tumor cell; downregulation of T cell mediated immune response to tumor cell; negative regulation of T cell mediated immune response to tumour cell; negative regulation of T lymphocyte mediated immune response to tumor cell; negative regulation of T-cell mediated immune response to tumor cell
Parent terms: is a negative regulation of T cell mediated immunity; is a negative regulation of immune response to tumor cell; is a regulation of T cell mediated immune response to tumor cell
Regulates: negatively regulates T cell mediated immune response to tumor cell
